Organism: Homo sapiens
Source: Rat Genome Database disease ontology annotations
Evidence codes: EXP inferred from experiment; IAGP association of genotype and phenotype

Genes annotated directly (1):
- HOXA11 (homeobox A11): EXP from CTD PMID:24239177; IAGP from ClinVar

Further genes annotated to more specific terms (2):
- MECOM (MDS1 and EVI1 complex locus)
- CAV1 (caveolin 1)

Disease: Radioulnar Synostosis with Amegakaryocytic Thrombocytopenia
Identifier: DOID:9002496
Synonyms: congenital thrombocytopenia with radioulnar synostosis; CTRUS; RUSAT
Parent terms: is a thrombocytopenia; is a radioulnar synostosis
Child terms with annotated genes: Radioulnar Synostosis with Amegakaryocytic Thrombocytopenia 1 (2); Radioulnar Synostosis with Amegakaryocytic Thrombocytopenia 2 (2)
